Organism: Mus musculus
Source: MSigDB 2026.2.Mm, GO biological process

Members (7):
Aldh2, Comt, Dbh, Maoa, Slc6a3, Sult1a1, Tomt

Gene set: GOBP_CATECHOL_CONTAINING_COMPOUND_CATABOLIC_PROCESS
catechol-containing compound catabolic process
Exact source: GO:0019614
